chlorophyll(ide) b reductase activity
Arabidopsis thaliana, Gene Ontology annotations

Catalysis of the reaction: 71-hydroxychlorophyll(ide) a + NAD(P)+ = chlorophyll(ide) b + NAD(P)H + H+.

Identifier: GO:0034256
Synonyms: Chl b reductase activity; chlorophyll b reductase activity; chlorophyllide b reductase activity
Parent terms: is a oxidoreductase activity, acting on the CH-OH group of donors, NAD or NADP as acceptor
Aspect: molecular function
Evidence codes: IBA biological aspect of ancestor; IDA direct assay; IEA electronic annotation; IMP mutant phenotype

Genes annotated directly (2):
- NOL (NYC1-like protein): enables, IDA PMID:19403948; IEA; IBA
- NYC1 (NAD(P)-binding Rossmann-fold superfamily protein): enables, IMP PMID:19403948; IEA; IBA
